Organism: Rattus norvegicus
Source: miRDB v6.0
Method: targets predicted by MirTarget, scored from 50 to 100; a score above 80 is most likely real

Predicted targets, score 90 to 100 (2):
- Dlx5 (distal-less homeobox 5)
- Hecw2 (HECT, C2 and WW domain containing E3 ubiquitin protein ligase 2)

microRNA: rno-let-7i-3p
